Disease: Congenital Bone Marrow Failure Syndromes
Species: Homo sapiens
Database: Rat Genome Database disease ontology annotations
Description: Inherited syndromes characterized by deficiency or absence of various blood cells due to mutations that affect HEMATOPOIETIC STEM CELLS development and proliferation. (MESH)
Identifier: DOID:9004906
Synonyms: CBMFS; IBMFS; Inherited BMF Syndromes; inherited bone marrow failure syndrome; Inherited Bone Marrow Failure Syndromes
Parent terms: is a syndrome; is a Bone Marrow Failure Disorders
Child terms with annotated genes: Shwachman-Diamond syndrome (7); Bone Marrow Failure Syndrome 1 (1); Bone Marrow Failure Syndrome 5 (1); Bone Marrow Failure Syndrome 6 (1); Bone Marrow Failure Syndrome 3 (1); Bone Marrow Failure Syndrome 4 (1); Bone Marrow Failure Syndrome 2 (2); Bone Marrow Failure and Diabetes Mellitus Syndrome (1)
Evidence codes: EXP inferred from experiment; IAGP association of genotype and phenotype

Genes annotated directly (3):
- ERCC6L2 (ERCC excision repair 6 like 2): EXP from CTD
- SRP72 (signal recognition particle 72): EXP from CTD
- DNAJC21 (DnaJ heat shock protein family (Hsp40) member C21): EXP from CTD; IAGP from ClinVar PMID:27346687

Further genes annotated to more specific terms (11):
MYSM1, SERPINI2, EFL1, MDM4, SBDS, TP53, SRP19, GCK, DUT, SRP54, WAC
